Organism: Homo sapiens
Source: miEAA, GO Annotations indirect mature

microRNAs (24):
hsa-miR-221-3p, hsa-miR-6832-3p, hsa-miR-6077, hsa-miR-375-3p, hsa-miR-211-5p, hsa-miR-9500, hsa-miR-4755-5p, hsa-miR-6733-5p, hsa-let-7b-5p, hsa-miR-6739-5p, hsa-miR-204-5p, hsa-miR-7-5p, hsa-miR-4524b-3p, hsa-miR-4446-5p, hsa-miR-627-3p, hsa-miR-3153, hsa-miR-155-3p, hsa-miR-634, hsa-miR-26b-5p, hsa-miR-6783-5p, hsa-miR-92a-3p, hsa-miR-623, hsa-miR-3685, hsa-miR-5006-3p

microRNA set: acrosomal vesicle exocytosis (GO:0060478)
